membrane protein intracellular domain proteolysis
Homo sapiens, Harmonizome dataset GO Biological Process Annotations

The proteolytic cleavage of a transmembrane protein leading to the release of an intracellular domain. (Gene Ontology, GO_0031293)

Link: http://amigo.geneontology.org/amigo/term/GO:0031293
Set type: biological process
Association: gene-biological process associations from curated gene annotations
Measurement: association by literature curation

Genes (17):
SPPL2A, SPPL2B, NGFR, PSENEN, MBTPS2, SPPL2C, MBTPS1, NCSTN, HM13, TRAF6, PSEN2, APH1B, RHBDD1, ADAM17, RELA, APH1A, NFKB1
